Disease: X-linked spermatogenic failure 3
Species: Xenopus tropicalis
Database: Alliance of Genome Resources disease annotations
Description: A spermatogenic failure characterized by asthenoteratozoospermia with multiple morphologic abnormalities of the flagella that has material basis in hemizygous mutation in the CFAP47 gene on chromosome Xp21.1.
Identifier: DOID:0112274
Synonyms: SPGFX3
Parent terms: is a X-linked recessive disease; is a spermatogenic failure
Evidence codes: IEA electronic annotation

Associated genes (1):
- cfap47 (chromosome X open reading frame 22): implicated via orthology, IEA based on CFAP47 (Hsa)
